NatC complex
Sus scrofa, Gene Ontology annotations

A conserved complex that catalyzes the transfer of an acetyl group to the N-terminal residue of a protein acceptor molecule that has a Met-Ile, Met-Leu, Met-Trp, or Met-Phe N-terminus. In Saccharomyces the complex includes Mak3p, Mak10p, and Mak31p.

Identifier: GO:0031417
Synonyms: N-terminal acetyltransferase C complex
Parent terms: is a N-terminal protein acetyltransferase complex
Aspect: cellular component
Evidence codes: IBA biological aspect of ancestor; IEA electronic annotation

Genes annotated directly (3):
- NAA38 (N-alpha-acetyltransferase 38, NatC auxiliary subunit): part of, IEA
- NAA35 (N-alpha-acetyltransferase 35, NatC auxiliary subunit): part of, IEA; IBA
- NAA30 (N-alpha-acetyltransferase 30, NatC catalytic subunit): part of, IBA; IEA
